MP:0004560 abnormal chorionic plate morphology
Mus musculus, Enrichr library MGI Mammalian Phenotype 2017

Set type: genes associated with a phenotype

Genes (12):
- Arnt (aryl hydrocarbon receptor nuclear translocator)
- Pnpla6 (patatin-like phospholipase domain containing 6)
- Gcm1 (glial cells missing homolog 1)
- Ss18 (SS18, subunit of BAF chromatin remodeling complex)
- Enpp2 (ectonucleotide pyrophosphatase/phosphodiesterase 2)
- Elavl1 (ELAV like RNA binding protein 1)
- Fosl1 (fos-like antigen 1)
- Spint1 (serine protease inhibitor, Kunitz type 1)
- Commd1 (COMM domain containing 1)
- Notch2 (notch 2)
- Gjb3 (gap junction protein, beta 3)
- Ccn1 (cellular communication network factor 1)
